Organism: Mus musculus
Source: Alliance of Genome Resources disease annotations
Evidence codes: IEA electronic annotation

Associated genes (1):
- Mcoln1 (mucolipin 1): implicated via orthology, IEA based on MCOLN1 (Hsa)

Disease: Lisch epithelial corneal dystrophy
An epithelial and subepithelial dystrophy that is characterized by bilateral or unilateral, gray, band-shaped, and feathery opacities that sometimes appeared in whorled patterns and that has material basis in the MCOLN1 gene on Chr. 19.
Identifier: DOID:0060450
Synonyms: band-shaped and whorled microcystic corneal epithelial dystrophy; LECD
Parent terms: is a epithelial and subepithelial dystrophy; is a X-linked dominant disease
